# GOBP_REGULATION_OF_PROTEIN_K63_LINKED_UBIQUITINATION

Organism: Mus musculus
Source: MSigDB 2026.2.Mm, GO biological process

regulation of protein K63-linked ubiquitination

Members (15):
Birc2, Cep63, Cul3, Ddx3x, Gps2, Kctd10, Nod2, Parp10, Plaa, Ptpn22, Ripk2, Sash1, Ube2n, Ube2v1, Ube2v2

Exact source: GO:1900044
